dinoprost
Mus musculus, DrugCentral

Targets (4):
- Ptgdr2 (prostaglandin D2 receptor 2): agonist; pKi 6.2; gpcr
- Ptger1 (prostaglandin E receptor 1 (subtype EP1)): agonist; pKi 5.9; gpcr
- Ptger3 (prostaglandin E receptor 3 (subtype EP3)): agonist; pKi 7.12; gpcr
- Ptgfr (prostaglandin F receptor): pEC50 7.9; gpcr
